Abrothrix jelskii: curated Gene Ontology annotations
Source: UniProt-GOA
Evidence codes: ISS sequence or structural similarity

mitochondrial inner membrane (cellular component, GO:0005743)
- MT-CYB (Cytochrome b): located in, ISS
